# positive regulation of viral entry into host cell

Organism: Rattus norvegicus
Source: Gene Ontology annotations
Aspect: biological process
Evidence codes: IEA electronic annotation; ISO sequence orthology

Any process that activates or increases the frequency, rate or extent of the introduction of viral entry into the host cell.

Genes annotated directly (6):
- Bsg (basigin): involved in, ISO
- Lgals1 (galectin 1): involved in, ISO
- Lgals5 (galectin 5): involved in, ISO
- P4hb (prolyl 4-hydroxylase subunit beta): involved in, IEA; ISO
- Smpd1 (sphingomyelin phosphodiesterase 1): involved in, IEA
- Tmprss4 (transmembrane serine protease 4): involved in, IEA

Identifier: GO:0046598
Synonyms: positive regulation of viral penetration into host cell
Parent terms: is a regulation of viral entry into host cell; is a positive regulation by symbiont of entry into host; is a positive regulation of viral life cycle
Regulates: positively regulates symbiont entry into host cell
